Organism: Homo sapiens
Source: DisGeNET, curated associations
Class: Disease or Syndrome

Associated genes (101):
- IL6 (interleukin 6): score 0.31; CTD; 1 papers
- ABAT (4-aminobutyrate aminotransferase): score 0.30; CTD; 1 papers
- ACAT1 (acetyl-CoA acetyltransferase 1): score 0.30; CTD; 1 papers
- ACHE (acetylcholinesterase (Yt blood group)): score 0.30; CTD; 2 papers
- ADCYAP1 (adenylate cyclase activating polypeptide 1): score 0.30; CTD; 1 papers
- ADORA2A (adenosine A2a receptor): score 0.30; CTD; 1 papers
- ADRA1B (adrenoceptor alpha 1B): score 0.30; CTD; 1 papers
- AGT (angiotensinogen): score 0.30; CTD; 1 papers
- ALAD (aminolevulinate dehydratase): score 0.30; CTD; 1 papers
- ALPL (alkaline phosphatase, biomineralization associated): score 0.30; CTD; 2 papers
- APEX1 (apurinic/apyrimidinic endodeoxyribonuclease 1): score 0.30; CTD; 1 papers
- APOE (apolipoprotein E): score 0.30; CTD; 1 papers
- ATP7A (ATPase copper transporting alpha): score 0.30; CTD; 1 papers
- BCHE (butyrylcholinesterase): score 0.30; CTD; 3 papers
- BDNF (brain derived neurotrophic factor): score 0.30; CTD; 3 papers
- CAT (catalase): score 0.30; CTD; 3 papers
- CCK (cholecystokinin): score 0.30; CTD; 1 papers
- CHAT (choline O-acetyltransferase): score 0.30; CTD; 1 papers
- CHRM1 (cholinergic receptor muscarinic 1): score 0.30; CTD; 5 papers
- CHRNA3 (cholinergic receptor nicotinic alpha 3 subunit): score 0.30; CTD; 1 papers
- CHRNA4 (cholinergic receptor nicotinic alpha 4 subunit): score 0.30; CTD; 2 papers
- CHRNA5 (cholinergic receptor nicotinic alpha 5 subunit): score 0.30; CTD; 2 papers
- CHRNA7 (cholinergic receptor nicotinic alpha 7 subunit): score 0.30; CTD; 5 papers
- CHRNB4 (cholinergic receptor nicotinic beta 4 subunit): score 0.30; CTD; 2 papers
- CLU (clusterin): score 0.30; CTD; 1 papers
- ABCC2 (ATP binding cassette subfamily C member 2): score 0.30; CTD; 1 papers
- CNR1 (cannabinoid receptor 1): score 0.30; CTD; 1 papers
- CRH (corticotropin releasing hormone): score 0.30; CTD; 6 papers
- CYP11A1 (cytochrome P450 family 11 subfamily A member 1): score 0.30; CTD; 1 papers
- DRD1 (dopamine receptor D1): score 0.30; CTD; 2 papers
- DRD2 (dopamine receptor D2): score 0.30; CTD; 3 papers
- DRD3 (dopamine receptor D3): score 0.30; CTD; 1 papers
- FAAH (fatty acid amide hydrolase): score 0.30; CTD; 1 papers
- FGF2 (fibroblast growth factor 2): score 0.30; CTD; 1 papers
- FOXG1 (forkhead box G1): score 0.30; CTD; 1 papers
- FOS (Fos proto-oncogene, AP-1 transcription factor subunit): score 0.30; CTD; 4 papers
- GABRA5 (gamma-aminobutyric acid type A receptor subunit alpha5): score 0.30; CTD; 1 papers
- GAD2 (glutamate decarboxylase 2): score 0.30; CTD; 2 papers
- GAMT (guanidinoacetate N-methyltransferase): score 0.30; CTD; 1 papers
- GNB3 (G protein subunit beta 3): score 0.30; CTD; 1 papers
- GRIK1 (glutamate ionotropic receptor kainate type subunit 1): score 0.30; CTD; 1 papers
- HTR1A (5-hydroxytryptamine receptor 1A): score 0.30; CTD; 3 papers
- HTR1B (5-hydroxytryptamine receptor 1B): score 0.30; CTD; 1 papers
- IDH2 (isocitrate dehydrogenase (NADP(+)) 2): score 0.30; CTD; 1 papers
- IFNB1 (interferon beta 1): score 0.30; CTD; 1 papers
- IL1B (interleukin 1 beta): score 0.30; CTD; 1 papers
- IMPA1 (inositol monophosphatase 1): score 0.30; CTD; 1 papers
- INS (insulin): score 0.30; CTD; 2 papers
- KCNA2 (potassium voltage-gated channel subfamily A member 2): score 0.30; CTD; 1 papers
- KCNJ11 (potassium inwardly rectifying channel subfamily J member 11): score 0.30; CTD; 1 papers
- KCNQ2 (potassium voltage-gated channel subfamily Q member 2): score 0.30; CTD; 1 papers
- LEP (leptin): score 0.30; CTD; 1 papers
- LETM1 (leucine zipper and EF-hand containing transmembrane protein 1): score 0.30; CTD; 1 papers
- MECP2 (methyl-CpG binding protein 2): score 0.30; CTD; 1 papers
- MT3 (metallothionein 3): score 0.30; CTD; 1 papers
- NGF (nerve growth factor): score 0.30; CTD; 1 papers
- NGFR (nerve growth factor receptor): score 0.30; CTD; 1 papers
- NOS1 (nitric oxide synthase 1): score 0.30; CTD; 1 papers
- NOS2 (nitric oxide synthase 2): score 0.30; CTD; 1 papers
- NPY (neuropeptide Y): score 0.30; CTD; 3 papers
- OPRK1 (opioid receptor kappa 1): score 0.30; CTD; 2 papers
- OPRM1 (opioid receptor mu 1): score 0.30; CTD; 2 papers
- OXT (oxytocin/neurophysin I prepropeptide): score 0.30; CTD; 6 papers
- PAM (peptidylglycine alpha-amidating monooxygenase): score 0.30; CTD; 1 papers
- PDYN (prodynorphin): score 0.30; CTD; 1 papers
- POLG (DNA polymerase gamma, catalytic subunit): score 0.30; CTD; 2 papers
- POMC (proopiomelanocortin): score 0.30; CTD; 6 papers
- PRKCD (protein kinase C delta): score 0.30; CTD; 1 papers
- PTGS2 (prostaglandin-endoperoxide synthase 2): score 0.30; CTD; 1 papers
- PVALB (parvalbumin): score 0.30; CTD; 1 papers
- REST (RE1 silencing transcription factor): score 0.30; CTD; 1 papers
- SLC1A1 (solute carrier family 1 member 1): score 0.30; CTD; 1 papers
- SLC2A1 (solute carrier family 2 member 1): score 0.30; CTD; 3 papers
- SLC6A1 (solute carrier family 6 member 1): score 0.30; CTD; 1 papers
- SLC6A2 (solute carrier family 6 member 2): score 0.30; CTD; 1 papers
- SLC8A1 (solute carrier family 8 member A1): score 0.30; CTD; 1 papers
- SLC8A3 (solute carrier family 8 member A3): score 0.30; CTD; 1 papers
- SOD2 (superoxide dismutase 2): score 0.30; CTD; 1 papers
- SST (somatostatin): score 0.30; CTD; 3 papers
- SSTR2 (somatostatin receptor 2): score 0.30; CTD; 1 papers
- CDKL5 (cyclin dependent kinase like 5): score 0.30; CTD; 1 papers
- SYN2 (synapsin II): score 0.30; CTD; 1 papers
- TBCD (tubulin folding cofactor D): score 0.30; CTD; 1 papers
- TCF4 (transcription factor 4): score 0.30; CTD; 1 papers
- TRH (thyrotropin releasing hormone): score 0.30; CTD; 2 papers
- TSC1 (TSC complex subunit 1): score 0.30; CTD; 1 papers
- TSC2 (TSC complex subunit 2): score 0.30; CTD; 2 papers
- SLC30A1 (solute carrier family 30 member 1): score 0.30; CTD; 1 papers
- MPDZ (multiple PDZ domain crumbs cell polarity complex component): score 0.30; CTD; 1 papers
- NRP2 (neuropilin 2): score 0.30; CTD; 1 papers
- SIGMAR1 (sigma receptor chaperone 1): score 0.30; CTD; 1 papers
- PNKP (polynucleotide kinase 3'-phosphatase): score 0.30; CTD; 1 papers
- GHRL (ghrelin and obestatin prepropeptide): score 0.30; CTD; 1 papers
- RBFOX1 (RNA binding fox-1 homolog 1): score 0.30; CTD; 1 papers
- CNNM2 (cyclin and CBS domain divalent metal cation transport mediator 2): score 0.30; CTD; 1 papers
- PLPPR1 (phospholipid phosphatase related 1): score 0.30; CTD; 1 papers
- SLC17A7 (solute carrier family 17 member 7): score 0.30; CTD; 1 papers
- SLC12A5 (solute carrier family 12 member 5): score 0.30; CTD; 1 papers
- MIB1 (MIB E3 ubiquitin protein ligase 1): score 0.30; CTD; 1 papers
- PIGM (phosphatidylinositol glycan anchor biosynthesis class M): score 0.30; CTD; 1 papers
- HCN1 (hyperpolarization activated cyclic nucleotide gated potassium channel 1): score 0.30; CTD; 1 papers

Disease: Single Seizure
UMLS: C0751110
